# MP:0013026 decreased Ly6C low monocyte number

Organism: Mus musculus
Source: Enrichr library MGI Mammalian Phenotype 2017
Set type: genes associated with a phenotype

Genes (15):
Ifnar1, Agap1, Ap4e1, Nr4a1, Pycr2, Irf5, Dmgdh, Duoxa2, Tead3, Acbd5, Gmds, Metrnl, Slu7, Galnt18, Adgrb1
